MP_ABNORMAL_GLYCOSYLATED_HEMOGLOBIN_LEVEL
Mus musculus, MSigDB 2026.2.Mm, Mammalian Phenotype Ontology

aberrant concentration in the blood of modified form of hemoglobin with an attached saccharide molecule; this is commonly used to estimate blood glucose levels over the lifespan of the red blood cell

Exact source: MP:0006351

Members (9):
Gck, Prkab1, Insr, Gria1, Slc2a2, Sim1, Lepr, Gypc, Stx7
